Organism: Mus musculus
Source: miEAA, GO Annotations indirect mature

microRNAs (126):
- mmu-miR-465c-5p
- mmu-miR-758-3p
- mmu-miR-3064-5p
- mmu-miR-3098-5p
- mmu-miR-20a-5p
- mmu-miR-124-3p
- mmu-miR-339-5p
- mmu-miR-1195
- mmu-miR-410-3p
- mmu-miR-223-3p
- mmu-miR-467h
- mmu-miR-292a-5p
- mmu-miR-433-3p
- mmu-miR-1191a
- mmu-miR-181a-5p
- mmu-miR-7b-5p
- mmu-miR-3090-3p
- mmu-miR-3085-3p
- mmu-miR-384-3p
- mmu-miR-3473a
- mmu-miR-3082-5p
- mmu-miR-871-5p
- mmu-miR-133a-3p
- mmu-miR-380-3p
- mmu-miR-883a-3p
- mmu-miR-362-3p
- mmu-miR-146a-5p
- mmu-miR-291b-3p
- mmu-miR-19b-3p
- mmu-miR-467b-5p
- mmu-miR-22-3p
- mmu-miR-1948-3p
- mmu-miR-27a-5p
- mmu-miR-26a-5p
- mmu-miR-30e-5p
- mmu-miR-1264-3p
- mmu-miR-3065-5p
- mmu-miR-96-3p
- mmu-miR-302d-3p
- mmu-miR-425-5p
- mmu-miR-153-3p
- mmu-miR-1192
- mmu-miR-5107-5p
- mmu-miR-5101
- mmu-miR-465a-5p
- mmu-miR-3064-3p
- mmu-miR-324-3p
- mmu-miR-466b-3p
- mmu-miR-882
- mmu-miR-3470b
- mmu-miR-490-5p
- mmu-miR-466p-3p
- mmu-miR-1955-5p
- mmu-miR-742-3p
- mmu-miR-296-3p
- mmu-miR-467e-5p
- mmu-miR-10a-5p
- mmu-miR-31-5p
- mmu-miR-804
- mmu-miR-34b-5p
- mmu-miR-7a-5p
- mmu-miR-34a-5p
- mmu-miR-129-5p
- mmu-miR-883b-3p
- mmu-miR-1943-5p
- mmu-miR-615-5p
- mmu-miR-17-5p
- mmu-miR-290a-5p
- mmu-miR-9-5p
- mmu-miR-298-5p
- mmu-miR-466i-5p
- mmu-miR-329-3p
- mmu-miR-344e-3p
- mmu-miR-665-3p
- mmu-miR-590-3p
- mmu-miR-3061-3p
- mmu-miR-690
- mmu-miR-3087-3p
- mmu-miR-340-5p
- mmu-miR-539-5p
- mmu-miR-294-3p
- mmu-miR-34c-5p
- mmu-miR-466k
- mmu-miR-149-5p
- mmu-miR-1a-3p
- mmu-miR-495-3p
- mmu-miR-499-5p
- mmu-miR-203-3p
- mmu-miR-34a-3p
- mmu-miR-466c-3p
- mmu-miR-30c-5p
- mmu-miR-759
- mmu-miR-190a-5p
- mmu-miR-30a-5p
- mmu-miR-3067-5p
- mmu-miR-146a-3p
- mmu-miR-692
- mmu-miR-466l-5p
- mmu-miR-409-3p
- mmu-miR-145a-5p
- mmu-miR-466d-5p
- mmu-miR-291a-3p
- mmu-miR-431-5p
- mmu-miR-3088-3p
- mmu-miR-344d-3p
- mmu-miR-669e-5p
- mmu-miR-1896
- mmu-miR-297a-5p
- mmu-miR-3089-5p
- mmu-let-7b-5p
- mmu-miR-301b-3p
- mmu-miR-504-5p
- mmu-miR-465b-5p
- mmu-miR-139-5p
- mmu-miR-295-3p
- mmu-miR-92a-3p
- mmu-miR-669j
- mmu-miR-448-3p
- mmu-miR-694
- mmu-miR-146b-5p
- mmu-miR-362-5p
- mmu-miR-669i
- mmu-miR-466i-3p
- mmu-miR-185-5p
- mmu-miR-10b-5p
- mmu-miR-15a-5p

microRNA set: epidermis development (GO:0008544)
